Organism: Mus musculus
Source: Gene Ontology annotations
Aspect: biological process
Evidence codes: IBA biological aspect of ancestor; IEA electronic annotation; ISO sequence orthology; ISS sequence or structural similarity

Genes annotated directly (2):
- Rnf4 (ring finger protein 4): involved in, ISS; IEA; ISO
- Senp6 (SUMO/sentrin specific peptidase 6): involved in, ISS; IBA; ISO

Further genes annotated to more specific terms (30):
Ccsap, Drg1, Vps4b, Mapk15, Cep97, Chmp6, Nat9, Stil, Hspa1a, Chmp1a, Chmp2a, Chmp4c, Chmp5, Hnrnpu, Plk1, Tpr, Rcc1, Ripor2, Numa1, Spag5, Chmp3, Dync1h1, Gpsm2, Hspa1b, Chmp2b,
Cpap, Chmp1b, Chmp7, Sass6, Eml3

GO term: regulation of spindle assembly
Any process that modulates the rate, frequency or extent of spindle assembly. Spindle assembly is the aggregation, arrangement and bonding together of a set of components to form the spindle, the array of microtubules and associated molecules that serves to move duplicated chromosomes apart.
Identifier: GO:0090169
Synonyms: regulation of spindle formation
Parent terms: is a regulation of spindle organization; is a regulation of organelle assembly
Regulates: regulates spindle assembly
Child terms with annotated genes: regulation of mitotic spindle assembly (22); positive regulation of spindle assembly (8)
